GO term: proline:proton symporter activity
Species: Sus scrofa
Database: Gene Ontology annotations
Description: Enables the transfer of a solute or solutes from one side of a membrane to the other according to the reaction: proline(out) + H+(out) = proline(in) + H+(in).
Identifier: GO:0005297
Parent terms: is a amino acid:proton symporter activity; is a carboxylic acid transmembrane transporter activity
Aspect: molecular function
Evidence codes: IEA electronic annotation

Genes annotated directly (2):
- SLC36A2 (solute carrier family 36 member 2): enables, IEA
- SLC36A1 (solute carrier family 36 member 1): enables, IEA
